Organism: Homo sapiens
Source: Harmonizome dataset CTD Gene-Chemical Interactions
Set type: chemical
Association: gene-chemical associations by manual literature curation
Measurement: association by literature curation

Genes (9):
- CCNE2 (cyclin E2)
- PTGS2 (prostaglandin-endoperoxide synthase 2)
- CYP2A6 (cytochrome P450 family 2 subfamily A member 6)
- NOS2 (nitric oxide synthase 2)
- PCNA (proliferating cell nuclear antigen)
- KRT14 (keratin 14)
- JUN (Jun proto-oncogene, AP-1 transcription factor subunit)
- CYP2E1 (cytochrome P450 family 2 subfamily E member 1)
- LTA4H (leukotriene A4 hydrolase)

Gene list: nitrosobenzylmethylamine
Link: http://ctdbase.org/detail.go?type=chem&acc=C014707
